lysosomal/endosomal proteins (M139)
Homo sapiens, Blood transcription modules (Li and others, 2014)

Genes (11):
PSAP, CD68, CTSH, CTSS, AP1S2, CTSD, SORT1, SLC11A1, NPC2, CTSB, GAA
